Organism: Mus musculus
Source: Rat Genome Database disease ontology annotations
Evidence codes: IEP expression pattern; ISO sequence orthology

Genes annotated directly (6):
- Becn1 (beclin 1, autophagy related): IEP PMID:16004578
- Gfap (glial fibrillary acidic protein): ISO PMID:8833197
- Got1 (glutamic-oxaloacetic transaminase 1, soluble): ISO PMID:17014847
- Igf1 (insulin-like growth factor 1): ISO PMID:12002507
- Igfbp3 (insulin-like growth factor binding protein 3): ISO PMID:12002507
- Vim (vimentin): ISO PMID:8833197

Further genes annotated to more specific terms (7):
- Ptger2 (prostaglandin E receptor 2 (subtype EP2))
- Drd4 (dopamine receptor D4)
- Drd3 (dopamine receptor D3)
- Drd2 (dopamine receptor D2)
- Il6 (interleukin 6)
- Ptgs1 (prostaglandin-endoperoxide synthase 1)
- Ptgs2 (prostaglandin-endoperoxide synthase 2)

Disease: Closed Head Injuries
Traumatic injuries to the cranium where the integrity of the skull is not compromised and no bone fragments or other objects penetrate the skull and DURA MATER. This frequently results in mechanical injury being transmitted to intracranial structures which may produce TRAUMATIC BRAIN INJURIES, hemorrhage, or CRANIAL NERVE INJURIES. (From Rowland, Merritt's Textbook of Neurology, 9th ed, p417)
Identifier: DOID:9006008
Synonyms: Blunt Head Injuries; Blunt Head Injury; Closed Head Injury; Closed Head Trauma; Closed Head Traumas; Nonpenetrating Head Injuries
Parent terms: is a Nonpenetrating Wounds; is a Craniocerebral Trauma
Child terms with annotated genes: Brain Concussion (7)
